Organism: Aspergillus nidulans FGSC A4
Source: Gene Ontology annotations
Aspect: molecular function
Evidence codes: IEA electronic annotation

Genes annotated directly (3):
- ANIA_10970 (DNA-directed RNA polymerase I core subunit RPA12): enables, IEA
- ANIA_02278 (putative RSC complex subunit (Sth1)): enables, IEA
- ANIA_08232 (TATA-binding protein-associated factor TAF6): enables, IEA

GO term: RNA polymerase II-specific DNA-binding transcription factor binding
Binding to a sequence-specific DNA binding RNA polymerase II transcription factor, any of the factors that interact selectively and non-covalently with a specific DNA sequence in order to modulate transcription.
Identifier: GO:0061629
Synonyms: RNA polymerase II sequence-specific DNA binding transcription factor binding; RNA polymerase II sequence-specific DNA-binding transcription factor binding
Parent terms: is a DNA-binding transcription factor binding
